# polycythemia

Organism: Mus musculus (genes given as human orthologs)
Source: Harmonizome dataset MPO Gene-Phenotype Associations
Set type: phenotype
Association: gene-phenotype associations from phenotyping studies of knockout mice
Measurement: association by various assays depending on phenotype

Abnormally high mass or concentration of red blood cells in the blood, either due to an increase in erythropoiesis or a decrease in plasma volume. (Experimental Factor Ontology, EFO_0005804)

Genes (9):
ANK1, DCC, EGLN1, EPOR, JAK2, KIT, PLA2G4A, SLC40A1, VHL

Link: http://www.informatics.jax.org/searches/Phat.cgi?id=MP:0002872
